Phenotype: delayed suckling reflex loss
Species: Mus musculus
Database: Mouse Genome Informatics, Mammalian Phenotype annotations of single-gene genotypes
Description: cessation of the suckling reflex occurs later in development compared to controls
Identifier: MP:0020865
Synonyms: delayed rooting reflex loss; delayed rooting response loss
Parent terms: is a abnormal suckling reflex; is a behavioral developmental delay

Genes whose perturbation gives this phenotype (1):
- Rnd3 (Rho family GTPase 3): Rnd3<Gt(OST364657)Lex>/Rnd3<Gt(OST364657)Lex> PMID:21552537
